CETN3
Homo sapiens, Enrichr library BioPlex 2017

Set type: proteins that physically interact with the named protein or belong to its complex
Resource: http://bioplex.hms.harvard.edu/

Genes (11):
- ADCYAP1 (adenylate cyclase activating polypeptide 1)
- BCKDK (branched chain keto acid dehydrogenase kinase)
- CETN1 (centrin 1)
- DCAF12L2 (DDB1 and CUL4 associated factor 12 like 2)
- DTNBP1 (dystrobrevin binding protein 1)
- IGSF6 (immunoglobulin superfamily member 6)
- PNKD (PNKD metallo-beta-lactamase domain containing)
- POC5 (POC5 centriolar protein)
- RHOD (ras homolog family member D)
- TCAP (titin-cap)
- XPC (XPC complex subunit, DNA damage recognition and repair factor)
